SLC20A2 (Homo sapiens): relations recorded in MSigDB transcription factor motif sets

SLC20A2 has its expression controlled by CREB1; E4F1; ETS2; PAX4.